Gene set: Congenital nephrotic syndrome Finnish type
Species: Homo sapiens
Database: Enrichr library Rare Diseases AutoRIF Gene Lists
Set type: genes associated with a disease
Resource: https://amp.pharm.mssm.edu/geneshot/

Genes (76):
CD68, C3, CNTF, KIRREL1, INS, POLE, ITGA3, CRB2, LMX1B, IGF2R, PCNA, KIRREL2, COL4A5, KDR, TCF21, M6PR, LAMB2, ICAM1, COL4A4, TG, AVP, COL5A1, NPHS2, PKD2, KIRREL3,
CASK, CAD, LRRC7, TJP1, CMAS, CA2, EPO, WT1, CD14, RARA, SRC, LPL, CTNS, GJA1, CD2, MIF, HIF1A, EGR1, ACE, TRPC6, PSAP, ESPN, LPO, CASP3, EGFR,
APOB, CD2AP, AFP, FAT1, CD34, MAF, GHSR, CPD, KIN, LTA, PLCE1, SPP1, PTPRO, COL4A3, MAFB, SYNPO, ACTN4, CCL11, ANG, PAEP, PAX2, SMARCAL1, MIB1, NPHS1, NCK1,
INF2
